Phenotype: abnormal feces composition
Species: Mus musculus
Database: Mouse Genome Informatics, Mammalian Phenotype annotations of single-gene genotypes
Description: increase or decrease in the amount of compounds normally found in the feces (fat, protein etc) or presence of material not normally seen in the feces
Identifier: MP:0003868
Synonyms: abnormal faeces composition
Parent terms: is a abnormal digestive system morphology
Child terms with annotated genes: melena (7); abnormal feces lipid level (19); abnormal feces water content (51)

Genes whose perturbation gives this phenotype (29):
- Ppox (protoporphyrinogen oxidase): Ppox<tm1Had>/Ppox<+> PMID:11929050; Ppox<tm1.1Had>/Ppox<+> PMID:11929050
- Dio1 (deiodinase, iodothyronine, type I): Dio1<tm1Vag>/Dio1<tm1Vag> PMID:16223863
- Reg3g (regenerating islet-derived 3 gamma): Reg3g<tm1.1Lvh>/Reg3g<tm1.1Lvh> PMID:21998396
- Entpd8 (ectonucleoside triphosphate diphosphohydrolase 8): Entpd8<tm1Ktak>/Entpd8<tm1Ktak> PMID:34548395
- Lypd8 (LY6/PLAUR domain containing 8): Lypd8<tm2Ktak>/Lypd8<tm2Ktak> PMID:27027293
- Enpp7 (ectonucleotide pyrophosphatase/phosphodiesterase 7): Enpp7<tm1Rudd>/Enpp7<tm1Rudd> PMID:21177474
- Cyp27a1 (cytochrome P450, family 27, subfamily a, polypeptide 1): Cyp27a1<tm1Elt>/Cyp27a1<tm1Elt> PMID:11001949
- Pgm3 (phosphoglucomutase 3): Pgm3<mld1>/Pgm3<mld1> PMID:17548465; Pgm3<Gt(W037B08)Wrst>/Pgm3<mld1> PMID:17548465
- Percc1 (proline and glutamate rich with coiled coil 1): Percc1<tm1.1Lap>/Percc1<tm1.1Lap> PMID:31217582; Percc1<em1Lap>/Percc1<em1Lap> PMID:31217582
- Slc10a1 (solute carrier family 10 (sodium/bile acid cotransporter family), member 1): Slc10a1<tm1Tac>/Slc10a1<tm1Tac> PMID:25641256
- Slc26a3 (solute carrier family 26, member 3): Slc26a3<tm1Sole>/Slc26a3<tm1Sole> PMID:17001077
- Sgk3 (serum/glucocorticoid regulated kinase 3): Sgk3<tm1Dpea>/Sgk3<tm1Dpea> PMID:15971077
- Ace2 (angiotensin converting enzyme 2): Ace2<em1Cya>/Y PMID:33097186
- Glp2r (glucagon-like peptide 2 receptor): Glp2r<tm1Ddr>/Glp2r<tm1Ddr> PMID:22253424
- Cnnm4 (cyclin M4): Cnnm4<tm1a(EUCOMM)Wtsi>/Cnnm4<tm1a(EUCOMM)Wtsi> PMID:24339795
- Rnase4 (ribonuclease, RNase A family 4): Rnase4<em1Zpxu>/Rnase4<em1Zpxu> PMID:38987259
- Rad23b (RAD23 homolog B, nucleotide excision repair protein): Rad23b<tm1Gvh>/Rad23b<tm1Gvh> PMID:11809813
- Arv1 (ARV1 homolog, fatty acid homeostasis modulator): Arv1<tm1.2Geno>/Arv1<tm1.2Geno> PMID:29491146
- cri (cribriform degeneration): cri/cri
- epi (exocrine pancreatic insufficiency): epi/? PMID:4782672
- Kcne1 (potassium voltage-gated channel, Isk-related subfamily, member 1): Kcne1<tm1Sfh>/Kcne1<tm1Sfh> PMID:11438691
- Spta1 (spectrin alpha, erythrocytic 1): Spta1<ihj>/Spta1<ihj>
- Ffar3 (free fatty acid receptor 3): Ffar3<tm1Reh>/Ffar3<tm1Reh> PMID:18931303
- Dio2 (deiodinase, iodothyronine, type II): Dio2<tm1Vag>/Dio2<tm1Vag> PMID:16223863
- Cyp4f14 (cytochrome P450, family 4, subfamily f, polypeptide 14): Cyp4f14<tm1Rspk>/Cyp4f14<tm1Rspk> PMID:22665481
- Ncoa6 (nuclear receptor coactivator 6): Ncoa6<tm2Jxu>/Ncoa6<tm2Jxu> PMID:17908797
- Kcnma1 (potassium large conductance calcium-activated channel, subfamily M, alpha member 1): Kcnma1<tm1Ruth>/Kcnma1<tm1Ruth> PMID:16571783
- Jag1 (jagged 1): Jag1<Ndr>/Jag1<Ndr> PMID:29162437
- Ret (ret proto-oncogene): Ret<tm1Heno>/Ret<tm2(RET)Jmi> PMID:20392943

Further genes annotated to more specific terms (68):
- Slc51a (solute carrier family 51, alpha subunit)
- Map3k8 (mitogen-activated protein kinase kinase kinase 8)
- Abcb4 (ATP-binding cassette, sub-family B member 4)
- Nlrp9b (NLR family, pyrin domain containing 9B)
- Epcam (epithelial cell adhesion molecule)
- Slc9a3 (solute carrier family 9 (sodium/hydrogen exchanger), member 3)
- Gimap5 (GTPase, IMAP family member 5)
- Il2 (interleukin 2)
- Prkdc (protein kinase, DNA activated, catalytic polypeptide)
- B3gnt6 (UDP-GlcNAc:betaGal beta-1,3-N-acetylglucosaminyltransferase 6)
- Pnlip (pancreatic lipase)
- Eif2ak3 (eukaryotic translation initiation factor 2 alpha kinase 3)
- Gucy2c (guanylate cyclase 2c)
- Cd63 (CD63 antigen)
- Foxp3 (forkhead box P3)
- Mmp7 (matrix metallopeptidase 7)
- Slc10a2 (solute carrier family 10, member 2)
- Elf3 (E74-like factor 3)
- Vwf (Von Willebrand factor)
- Abcb1a (ATP-binding cassette, sub-family B member 1A)
- Itpkb (inositol 1,4,5-trisphosphate 3-kinase B)
- Il2ra (interleukin 2 receptor, alpha chain)
- Tvp23b (trans-golgi network vesicle protein 23B)
- Jak3 (Janus kinase 3)
- Gbp2b (guanylate binding protein 2b)
- Gpa33 (glycoprotein A33 transmembrane)
- Gfus (GDP-L-fucose synthase)
- Cacnb4 (calcium channel, voltage-dependent, beta 4 subunit)
- Ccr2 (C-C motif chemokine receptor 2)
- Cyp7a1 (cytochrome P450, family 7, subfamily a, polypeptide 1)
- Mir139 (microRNA 139)
- Krt8 (keratin 8)
- Apc (APC, WNT signaling pathway regulator)
- Myo5b (myosin VB)
- Reln (reelin)
- Ednrb (endothelin receptor type B)
- Ptpn2 (protein tyrosine phosphatase, non-receptor type 2)
- Cyth3 (cytohesin 3)
- Gsdmd (gasdermin D)
- Abhd11 (abhydrolase domain containing 11)
- Nlrp6 (NLR family, pyrin domain containing 6)
- Trpv5 (transient receptor potential cation channel, subfamily V, member 5)
- Nfkb1 (nuclear factor of kappa light polypeptide gene enhancer in B cells 1, p105)
- Nkx2-3 (NK2 homeobox 3)
- Nfil3 (nuclear factor, interleukin 3, regulated)
- Lipe (lipase E, hormone sensitive type)
- Gatm (glycine amidinotransferase (L-arginine:glycine amidinotransferase))
- Clps (colipase, pancreatic)
- Cyp2c70 (cytochrome P450, family 2, subfamily c, polypeptide 70)
- Lif (leukemia inhibitory factor)
- Ptprc (protein tyrosine phosphatase receptor type C)
- Cyp8b1 (cytochrome P450, family 8, subfamily b, polypeptide 1)
- Tnf (tumor necrosis factor)
- Hoxa11os (homeobox A11, opposite strand)
- Pcsk1 (proprotein convertase subtilisin/kexin type 1)
- Gnai2 (G protein subunit alpha i2)
- Tcra (T cell receptor alpha chain)
- Acot13 (acyl-CoA thioesterase 13)
- Muc13 (mucin 13, epithelial transmembrane)
- Muc2 (mucin 2)
- Slc12a2 (solute carrier family 12, member 2)
- Khdrbs2 (KH domain containing, RNA binding, signal transduction associated 2)
- P2ry13 (purinergic receptor P2Y, G-protein coupled 13)
- Misp (mitotic spindle positioning)
- Mlxipl (MLX interacting protein-like)
- Sar1b (secretion associated Ras related GTPase 1B)
- Ahr (aryl-hydrocarbon receptor)
- Rab8a (RAB8A, member RAS oncogene family)
